Disease: Hermansky-Pudlak syndrome 8
Species: Rattus norvegicus
Database: Rat Genome Database disease ontology annotations
Description: A Hermansky-Pudlak syndrome that has material basis in homozygous mutation in the BLOC1S3 gene on chromosome 19q13.
Identifier: DOID:0060546
Synonyms: BLOC1S3-related condition; HPS8
Parent terms: is a Hermansky-Pudlak syndrome
Evidence codes: ISO sequence orthology; ISS sequence or structural similarity

Genes annotated directly (1):
- Bloc1s3 (biogenesis of lysosomal organelles complex-1, subunit 3): ISO from OMIM; ISO from ClinVar PMID:24033266; ISS from MouseDO
